RPL32 (Homo sapiens): relations recorded in curated interaction databases

RPL32 interacts with AAR2 (BioGRID) [PMID 28515276]; AATF (BioGRID) [PMID 31363146]; ABCE1 (BioGRID) [PMID 25659154]; ACE2 (BioGRID) [PMID 36057605]; ACTC1 (BioGRID) [PMID 30890647]; ADARB1 (BioGRID) [PMID 33961781]; AGR2 (BioGRID) [PMID 30575818]; ALYREF (IntAct/BioGRID) [PMID 27173435]; ANLN (BioGRID) [PMID 31586073]; ATG12 (BioGRID) [PMID 35271311]; ATG13 (BioGRID) [PMID 35271311]; ATG4B (BioGRID) [PMID 35271311]; ATG7 (BioGRID) [PMID 35271311]; AURKAIP1 (IntAct/BioGRID) [PMID 29568061]; AURKB (BioGRID) [PMID 31586073]; BAG1 (BioGRID) [PMID 34428256]; BAP1 (BioGRID) [PMID 35446349]; BRCA1 (BioGRID) [PMID 25184681]; BRD4 (BioGRID) [PMID 31239290]; BTF3 (BioGRID) [PMID 33644029]; C1QBP (BioGRID) [PMID 33961781]; C7orf50 (BioGRID) [PMID 35271311]; CALU (BioGRID) [PMID 22939629]; CAND1 (BioGRID) [PMID 21145461]; CANX (IntAct/BioGRID) [PMID 29568061].
RPL32 interacts with CAPRIN1 (BioGRID) [PMID 35271311]; CAPZB (BioGRID) [PMID 35271311]; CCDC137 (BioGRID) [PMID 33961781]; CCDC140 (BioGRID) [PMID 33961781]; CCNF (BioGRID) [PMID 36114006]; CDH2 (BioGRID) [PMID 22939629]; CDK2 (BioGRID) [PMID 21319273]; CEP135 (IntAct) [PMID 35709258]; CEP192 (IntAct) [PMID 35709258]; CEP63 (IntAct) [PMID 35709258]; CFTR (IntAct/BioGRID) [PMID 26618866, 29924966, 31324722, 36012204]; CHMP4C (BioGRID) [PMID 31586073]; CIT (BioGRID) [PMID 31586073]; CMTR1 (BioGRID) [PMID 30320910]; CNBP (IntAct/BioGRID) [PMID 28514442, 33961781]; COPS5 (BioGRID) [PMID 21145461]; COX15 (IntAct/BioGRID) [PMID 29128334]; CTBP1 (IntAct) [PMID 31041561]; CTCF (BioGRID) [PMID 30459231, 35271311]; CUL1 (BioGRID) [PMID 21145461]; CUL3 (BioGRID) [PMID 35563538]; CYLD (BioGRID) [PMID 27591049]; DDRGK1 (BioGRID) [PMID 32807901]; DDX21 (BioGRID) [PMID 33961781]; DDX56 (IntAct) [PMID 17353931].
RPL32 interacts with DDX6 (BioGRID) [PMID 35271311]; DHX8 (BioGRID) [PMID 26186194]; DNAJC2 (BioGRID) [PMID 33957083, 35271311]; DOT1L (BioGRID) [PMID 35850772]; DRG1 (BioGRID) [PMID 35271311]; DUSP11 (BioGRID) [PMID 27432908]; DUSP5 (BioGRID) [PMID 27432908]; E2F1 (BIND) [PMID 12808131]; ECT2 (BioGRID) [PMID 31586073]; EFTUD2 (BioGRID) [PMID 28515276]; EIF1B (IntAct) [PMID 17353931]; EIF2S3 (BioGRID) [PMID 35271311]; EIF3B (BioGRID) [PMID 35271311]; EIF3E (IntAct/BioGRID) [PMID 26496610]; EIF3G (BioGRID) [PMID 35271311]; EIF5 (BioGRID) [PMID 35271311]; EMC1 (BioGRID) [PMID 35271311]; EMC4 (BioGRID) [PMID 35271311]; EMC8 (BioGRID) [PMID 35271311]; EMC9 (BioGRID) [PMID 35271311]; ENY2 (BioGRID) [PMID 35271311]; ESR1 (IntAct/BioGRID) [PMID 31527615]; ESR2 (IntAct) [PMID 21182203]; EZR (IntAct/BioGRID) [PMID 29568061]; FANCD2 (BioGRID) [PMID 31180492].
RPL32 interacts with FAU (IntAct/BioGRID) [PMID 25901680, 27173435, 29143818]; FBL (IntAct/BioGRID) [PMID 29568061]; FBP1 (BioGRID) [PMID 32041737]; FBXO6 (BioGRID) [PMID 22268729]; FGFBP1 (BioGRID) [PMID 33961781]; FOLR1 (BioGRID) [PMID 34185411]; FOXA1 (BioGRID) [PMID 27926873, 30572598]; FOXO1 (BioGRID) [PMID 36964488]; FZR1 (BioGRID) [PMID 33306668]; G3BP1 (BioGRID) [PMID 35271311]; G3BP2 (BioGRID) [PMID 35271311]; GATA4 (BioGRID) [PMID 35182466]; GPATCH4 (IntAct/BioGRID) [PMID 28514442]; GRB7 (IntAct/BioGRID) [PMID 31980649]; GRSF1 (BioGRID) [PMID 32877691]; GRWD1 (BioGRID) [PMID 29991511]; GSK3A (BioGRID) [PMID 27684187]; GSPT1 (BioGRID) [PMID 35271311]; H1-8 (BioGRID) [PMID 33961781]; H3C1 (IntAct/BioGRID) [PMID 26527279, 29568061]; H3C10 (IntAct/BioGRID) [PMID 26527279, 29568061]; H3C11 (IntAct/BioGRID) [PMID 26527279, 29568061]; H3C12 (IntAct/BioGRID) [PMID 26527279, 29568061]; H3C2 (IntAct/BioGRID) [PMID 26527279, 29568061]; H3C3 (IntAct/BioGRID) [PMID 26527279, 29568061].
RPL32 interacts with H3C4 (IntAct/BioGRID) [PMID 26527279, 29568061]; H3C6 (IntAct/BioGRID) [PMID 26527279, 29568061]; H3C7 (IntAct/BioGRID) [PMID 26527279, 29568061]; H3C8 (IntAct/BioGRID) [PMID 26527279, 29568061]; H4C1 (BioGRID) [PMID 30804502]; H4C11 (BioGRID) [PMID 30804502]; H4C12 (BioGRID) [PMID 30804502]; H4C13 (BioGRID) [PMID 30804502]; H4C14 (BioGRID) [PMID 30804502]; H4C15 (BioGRID) [PMID 30804502]; H4C16 (BioGRID) [PMID 30804502]; H4C2 (BioGRID) [PMID 30804502]; H4C3 (BioGRID) [PMID 30804502]; H4C4 (BioGRID) [PMID 30804502]; H4C5 (BioGRID) [PMID 30804502]; H4C6 (BioGRID) [PMID 30804502]; H4C8 (BioGRID) [PMID 30804502]; H4C9 (BioGRID) [PMID 30804502]; HBA1 (BioGRID) [PMID 33961781]; HBA2 (BioGRID) [PMID 33961781]; HBB (BioGRID) [PMID 33961781]; HBD (BioGRID) [PMID 33961781]; HBP1 (BioGRID) [PMID 29911972]; HDAC6 (BioGRID) [PMID 35676659]; HDGF (IntAct/BioGRID) [PMID 21907836].
RPL32 interacts with HLA-B (IntAct) [PMID 17353931]; HMGB1 (IntAct/BioGRID) [PMID 29721183]; HMGB2 (BioGRID) [PMID 35271311]; HNF4A (BIND) [PMID 14988562]; HNRNPU (IntAct/BioGRID) [PMID 26496610]; HSP90AA1 (BioGRID) [PMID 22939629]; HSP90AB1 (BioGRID) [PMID 22939629]; IKBKE (IntAct) [PMID 17353931]; IL17B (BioGRID) [PMID 33961781]; ILF3 (BioGRID) [PMID 22939629, 35271311]; INS (BioGRID) [PMID 32457219]; ITFG1 (BioGRID) [PMID 25437307]; ITGAD (BioGRID) [PMID 33961781]; KCNK3 (IntAct) [PMID 36012204]; KIF11 (IntAct/BioGRID) [PMID 26496610]; KIF14 (BioGRID) [PMID 31586073]; KIF20A (BioGRID) [PMID 31586073]; KIF23 (BioGRID) [PMID 31586073]; KLF16 (IntAct/BioGRID) [PMID 35140242]; KRAS (BioGRID) [PMID 27684187]; L1TD1 (IntAct) [PMID 25702638]; LARP7 (BioGRID) [PMID 29845934]; LIN28A (IntAct) [PMID 34816099]; LRRK2 (IntAct) [PMID 31046837]; LSM4 (IntAct/BioGRID) [PMID 27173435].
RPL32 interacts with LSM8 (IntAct/BioGRID) [PMID 27173435]; LYAR (IntAct/BioGRID) [PMID 17353931, 33961781]; MAGEB10 (IntAct/BioGRID) [PMID 28514442, 33961781]; MAGEB2 (IntAct) [PMID 17353931]; MAK16 (IntAct/BioGRID) [PMID 28514442, 33961781]; MAP3K14 (IntAct/BioGRID) [PMID 14743216, 31980649]; MAP4K1 (BioGRID) [PMID 32640226]; MAP4K2 (BioGRID) [PMID 32640226]; MAP4K4 (BioGRID) [PMID 32640226]; MAP4K5 (BioGRID) [PMID 32640226]; MAPT (IntAct) [PMID 26269332, 35063084]; MAX (BIND) [PMID 12808131]; MCM2 (BioGRID) [PMID 25963833]; MECP2 (IntAct/BioGRID) [PMID 28514442, 33961781]; MEN1 (BioGRID) [PMID 35850772]; MEPCE (BioGRID) [PMID 29845934]; METAP2 (BioGRID) [PMID 35271311]; MINK1 (BioGRID) [PMID 32640226]; MKI67 (IntAct/BioGRID) [PMID 26949251]; MRPL13 (BioGRID) [PMID 33961781]; MRPL24 (BioGRID) [PMID 33961781]; MRPL3 (BioGRID) [PMID 33961781]; MTHFD1 (BioGRID) [PMID 22939629]; MYBBP1A (BioGRID) [PMID 33961781]; MYC (BIND/BioGRID) [PMID 12808131, 35013218, 36424410].
RPL32 interacts with MYCN (BioGRID) [PMID 35013218]; NAA40 (BioGRID) [PMID 33916271]; NACA2 (BioGRID) [PMID 22939629]; NCAPH (BioGRID) [PMID 35271311]; NEK4 (IntAct/BioGRID) [PMID 25798074]; NENF (BioGRID) [PMID 22939629]; NOP2 (BioGRID) [PMID 33961781]; NOP56 (IntAct/BioGRID) [PMID 26496610]; NPM1 (IntAct/BioGRID) [PMID 26496610]; NPM3 (BioGRID) [PMID 33961781]; NR2C2 (BioGRID) [PMID 30463901]; NSA2 (BioGRID) [PMID 33961781]; NSD2 (BioGRID) [PMID 31248990]; NUCKS1 (BioGRID) [PMID 35271311]; OTUD6B (BioGRID) [PMID 36059274]; PA2G4 (IntAct) [PMID 33479117]; PAGE4 (BioGRID) [PMID 32698014]; PAK2 (IntAct) [PMID 17353931]; PAK4 (IntAct) [PMID 29100370]; PAN2 (BioGRID) [PMID 23398456]; PDHA1 (IntAct/BioGRID) [PMID 29128334]; PDZD8 (BioGRID) [PMID 35271311]; PHB1 (BioGRID) [PMID 27025967]; PIH1D1 (BioGRID) [PMID 28515276]; PINX1 (IntAct) [PMID 17353931].
RPL32 interacts with PLEKHA4 (BioGRID) [PMID 31091453]; PPIH (IntAct/BioGRID) [PMID 27173435]; PPP1CC (BioGRID) [PMID 30344098]; PRC1 (BioGRID) [PMID 31586073]; PRKN (BioGRID) [PMID 32929329, 35256949, 35509820]; PRKRA (BioGRID) [PMID 33961781]; PRPF3 (IntAct/BioGRID) [PMID 27173435]; PRPF4 (IntAct/BioGRID) [PMID 27173435]; PRPF8 (BioGRID) [PMID 28515276]; PSTPIP1 (IntAct/BioGRID) [PMID 17353931]; PTEN (BioGRID) [PMID 31685992]; PTP4A3 (BioGRID) [PMID 28675297]; PTPN6 (IntAct/BioGRID) [PMID 28675297, 31980649]; PUM3 (IntAct/BioGRID) [PMID 28514442, 33961781]; RAB5A (IntAct/BioGRID) [PMID 31980649]; RACK1 (IntAct) [PMID 25901680, 29143818]; RARA (BioGRID) [PMID 26496610]; RBM34 (IntAct/BioGRID) [PMID 28514442, 33961781]; RBM39 (BioGRID) [PMID 28302793]; RBM4 (IntAct/BioGRID) [PMID 28514442, 33961781]; RBM8A (BioGRID) [PMID 35271311]; RBMX2 (BioGRID) [PMID 33961781]; RBX1 (BioGRID) [PMID 30349055]; RC3H1 (BioGRID) [PMID 30209976]; RC3H2 (BioGRID) [PMID 30209976].
RPL32 interacts with RCHY1 (BioGRID) [PMID 34091597]; RECQL4 (BioGRID) [PMID 29229926, 34921745]; REXO4 (BioGRID) [PMID 33961781]; RIN3 (IntAct/BioGRID) [PMID 32552912]; RIOK1 (BioGRID) [PMID 21081503]; RNF113A (BioGRID) [PMID 35819319]; RNF2 (BioGRID) [PMID 24457600]; RNF4 (BioGRID) [PMID 29180619]; RPL10 (IntAct/BioGRID) [PMID 26496610]; RPL10A (IntAct/BioGRID) [PMID 22939629, 25901680, 29143818]; RPL10L (IntAct) [PMID 25901680, 29143818, 33479117]; RPL11 (IntAct/BioGRID) [PMID 25901680, 26344197, 29143818, 33479117, 33961781, 35271311]; RPL12 (BioGRID) [PMID 22939629]; RPL13 (IntAct/BioGRID) [PMID 25901680, 29143818, 33479117, 33961781]; RPL13A (IntAct/BioGRID) [PMID 25901680, 26344197, 29143818, 33479117, 33961781]; RPL14 (IntAct/BioGRID) [PMID 22939629, 25901680, 26186194, 29143818, 33479117]; RPL15 (IntAct/BioGRID) [PMID 22939629, 25901680, 29143818, 33479117]; RPL17 (IntAct/BioGRID) [PMID 22939629, 25901680, 26344197, 29143818, 33479117, 33961781]; RPL18 (IntAct/BioGRID) [PMID 22939629, 25901680, 26344197, 29143818, 33479117]; RPL18A (IntAct/BioGRID) [PMID 22939629, 25901680, 26344197, 28514442, 29143818, 33479117 and 1 more]; RPL19 (IntAct/BioGRID) [PMID 22939629, 25901680, 26344197, 29143818, 33479117, 33961781 and 1 more]; RPL21 (IntAct/BioGRID) [PMID 22939629, 25901680, 26344197, 29143818, 33479117]; RPL22 (IntAct/BioGRID) [PMID 25901680, 29143818, 33479117, 33961781]; RPL23 (IntAct/BioGRID) [PMID 22939629, 25901680, 26344197, 29143818]; RPL23A (IntAct/BioGRID) [PMID 22939629, 25901680, 26344197, 29143818, 33479117].
RPL32 interacts with RPL24 (IntAct/BioGRID) [PMID 25901680, 26344197, 29143818, 33479117]; RPL26 (IntAct/BioGRID) [PMID 25901680, 29143818, 33479117, 33961781]; RPL26L1 (IntAct/BioGRID) [PMID 27173435, 33961781]; RPL27 (IntAct/BioGRID) [PMID 25901680, 26344197, 29143818, 33479117]; RPL27A (IntAct/BioGRID) [PMID 25901680, 26344197, 29143818, 33479117]; RPL28 (IntAct/BioGRID) [PMID 25901680, 28514442, 29143818, 33479117]; RPL29 (IntAct/BioGRID) [PMID 22939629, 25901680, 29143818, 33479117]; RPL3 (IntAct/BioGRID) [PMID 22939629, 25901680, 26344197, 29143818, 33479117, 33961781]; RPL30 (IntAct/BioGRID) [PMID 25901680, 28514442, 29143818, 33479117, 33961781]; RPL31 (IntAct) [PMID 25901680, 29143818]; RPL34 (IntAct/BioGRID) [PMID 25901680, 26344197, 29143818, 33479117]; RPL35 (IntAct) [PMID 25901680, 29143818, 33479117]; RPL35A (IntAct/BioGRID) [PMID 25901680, 26344197, 29143818, 33479117]; RPL36 (IntAct/BioGRID) [PMID 25901680, 29143818, 33479117, 33961781]; RPL36A (IntAct) [PMID 25901680, 29143818, 33479117]; RPL37 (IntAct) [PMID 25901680, 29143818, 33479117]; RPL37A (IntAct/BioGRID) [PMID 25901680, 26344197, 28514442, 29143818, 33479117, 33961781]; RPL38 (IntAct) [PMID 25901680, 29143818, 33479117]; RPL39 (IntAct/BioGRID) [PMID 25901680, 26344197, 29143818, 33479117]; RPL4 (IntAct/BioGRID) [PMID 22939629, 25901680, 26344197, 29143818, 33479117, 33961781 and 1 more]; RPL41 (IntAct) [PMID 25901680, 29143818]; RPL5 (IntAct/BioGRID) [PMID 22939629, 25901680, 26344197, 29143818, 33479117, 35271311]; RPL6 (IntAct/BioGRID) [PMID 25901680, 26344197, 29143818, 33479117]; RPL7 (IntAct/BioGRID) [PMID 22939629, 25901680, 26344197, 29143818, 33479117]; RPL7A (IntAct/BioGRID) [PMID 22939629, 25901680, 26344197, 29143818, 33479117].
RPL32 interacts with RPL8 (IntAct/BioGRID) [PMID 22939629, 25901680, 26344197, 29143818, 33479117, 33961781]; RPL9 (IntAct/BioGRID) [PMID 22939629, 25901680, 26344197, 29143818, 33479117]; RPL9P7 (IntAct/BioGRID) [PMID 22939629, 25901680, 26344197, 29143818, 33479117]; RPL9P8 (IntAct/BioGRID) [PMID 22939629, 25901680, 26344197, 29143818, 33479117]; RPLP0 (BioGRID) [PMID 26344197]; RPLP0P6 (BioGRID) [PMID 22939629]; RPS10 (IntAct) [PMID 25901680, 29143818]; RPS11 (IntAct/BioGRID) [PMID 25901680, 26344197, 29143818]; RPS12 (IntAct) [PMID 29143818]; RPS13 (IntAct/BioGRID) [PMID 25901680, 26344197, 29143818]; RPS14 (IntAct/BioGRID) [PMID 25901680, 28514442, 29143818, 33961781]; RPS15 (IntAct/BioGRID) [PMID 25901680, 26344197, 29143818]; RPS15A (IntAct/BioGRID) [PMID 22939629, 25901680, 26344197, 29143818]; RPS16 (IntAct/BioGRID) [PMID 22939629, 25901680, 26344197, 29143818, 35271311]; RPS17 (IntAct) [PMID 25901680, 29143818]; RPS18 (IntAct/BioGRID) [PMID 25901680, 29143818, 35271311]; RPS19 (IntAct) [PMID 25901680, 29143818]; RPS2 (IntAct/BioGRID) [PMID 22939629, 25901680, 26344197, 29143818]; RPS20 (IntAct/BioGRID) [PMID 22939629, 25901680, 29143818]; RPS21 (IntAct) [PMID 25901680, 29143818]; RPS23 (IntAct/BioGRID) [PMID 22939629, 25901680, 29143818]; RPS24 (IntAct) [PMID 25901680, 29143818]; RPS25 (IntAct) [PMID 25901680, 29143818]; RPS26 (IntAct/BioGRID) [PMID 22939629, 25901680, 29143818]; RPS27 (IntAct) [PMID 25901680, 29143818].
RPL32 interacts with RPS27A (IntAct/BioGRID) [PMID 25901680, 26344197, 29143818]; RPS28 (IntAct) [PMID 25901680, 29143818]; RPS29 (IntAct) [PMID 25901680, 29143818]; RPS3 (IntAct/BioGRID) [PMID 22939629, 25901680, 26344197, 29143818]; RPS3A (IntAct/BioGRID) [PMID 22939629, 25901680, 26344197, 29143818, 33961781]; RPS4X (IntAct/BioGRID) [PMID 22939629, 25901680, 26344197, 29143818]; RPS5 (IntAct) [PMID 25901680, 29143818]; RPS6 (IntAct/BioGRID) [PMID 22939629, 25901680, 26344197, 29143818, 29568061]; RPS6KB2 (BioGRID) [PMID 30320934]; RPS7 (IntAct) [PMID 25901680, 29143818]; RPS8 (IntAct/BioGRID) [PMID 22939629, 25901680, 26344197, 29143818]; RPS9 (IntAct/BioGRID) [PMID 25901680, 26344197, 29143818]; RPSA (IntAct/BioGRID) [PMID 22939629, 25901680, 29143818]; RRP1B (IntAct) [PMID 20926688]; RRP8 (IntAct/BioGRID) [PMID 28514442, 33961781]; RRS1 (IntAct/BioGRID) [PMID 28514442, 33961781]; RSL1D1 (BioGRID) [PMID 33961781]; RTCA (IntAct) [PMID 17353931]; RYBP (IntAct) [PMID 34316702]; SART3 (IntAct/BioGRID) [PMID 27173435]; SEC61B (BioGRID) [PMID 35271311]; SH3GL3 (IntAct/BioGRID) [PMID 31980649]; SLC1A2 (BioGRID) [PMID 26344197]; SNIP1 (BioGRID) [PMID 30404004]; SNRNP70 (BioGRID) [PMID 29802200].
RPL32 interacts with SRP19 (BioGRID) [PMID 35271311]; SRP68 (BioGRID) [PMID 35271311]; SRP72 (BioGRID) [PMID 35271311]; SRPK2 (BioGRID) [PMID 33961781]; SRSF1 (BioGRID) [PMID 33961781]; SRSF5 (BioGRID) [PMID 33961781]; SRSF6 (BioGRID) [PMID 33961781]; STAU1 (BioGRID) [PMID 30948266]; TAF1 (BIND) [PMID 12808131]; TARDBP (BioGRID) [PMID 20020773]; TGFBRAP1 (BioGRID) [PMID 35271311]; TGOLN2 (IntAct/BioGRID) [PMID 29568061]; THAP7 (IntAct/BioGRID) [PMID 26186194, 28514442]; TIPARP (BioGRID) [PMID 35439318]; TLE2 (BioGRID) [PMID 37689310]; TMEM147 (BioGRID) [PMID 35271311]; TRIM25 (BioGRID) [PMID 29117863]; TRIM31 (BioGRID) [PMID 34650049]; TRIM67 (BioGRID) [PMID 36215168]; TUFM (BioGRID) [PMID 22939629]; UBA5 (BioGRID) [PMID 35271311]; UBA52 (IntAct/BioGRID) [PMID 25901680, 26344197, 29143818, 33479117]; UBB (BioGRID) [PMID 26344197]; UBC (BioGRID) [PMID 26344197]; UBL4A (BioGRID) [PMID 23246001].
RPL32 interacts with UFL1 (BioGRID) [PMID 32807901]; VCAM1 (IntAct) [PMID 22623428]; VRK1 (BioGRID) [PMID 28927264]; WDR46 (BioGRID) [PMID 28514442, 33961781]; WSB2 (BioGRID) [PMID 37689310]; WWP2 (BioGRID) [PMID 31048545]; ZBTB48 (IntAct/BioGRID) [PMID 28514442, 33961781]; ZC3H10 (BioGRID) [PMID 33961781]; ZC3H18 (IntAct/BioGRID) [PMID 29298432]; ZC3H3 (IntAct/BioGRID) [PMID 26186194, 28514442, 33961781]; ZC3HAV1 (IntAct/BioGRID) [PMID 28514442, 33961781]; ZCCHC17 (BioGRID) [PMID 35271311]; ZDHHC5 (IntAct) [PMID 31402609]; ZNF48 (BioGRID) [PMID 33961781]; ZNF512 (IntAct/BioGRID) [PMID 28514442, 33961781]; ZNF598 (BioGRID) [PMID 28685749]; ZRANB1 (BioGRID) [PMID 35944360].
RPL32 is in a complex with ACTA2 (CORUM) [PMID 12777385]; ACTG2 (CORUM) [PMID 12777385]; BRIX1 (CORUM) [PMID 12777385]; DDX21 (CORUM) [PMID 12777385]; DHX9 (CORUM) [PMID 12777385]; DICER1 (CORUM) [PMID 17507929]; EBNA1BP2 (CORUM) [PMID 12777385]; EEF1A1 (CORUM) [PMID 12777385]; EEF2 (CORUM) [PMID 12777385]; EIF6 (CORUM) [PMID 17507929]; FAU (CORUM) [PMID 14681386]; FBL (CORUM) [PMID 12777385]; GNL3 (CORUM) [PMID 12777385]; H1-10 (CORUM) [PMID 12777385]; H1-3 (CORUM) [PMID 12777385]; H2BC14 (CORUM) [PMID 12777385]; HNRNPA1 (CORUM) [PMID 12777385]; HNRNPM (CORUM) [PMID 12777385]; HNRNPU (CORUM) [PMID 12777385]; IGF2BP1 (CORUM) [PMID 12777385]; ILF2 (CORUM) [PMID 12777385]; ILF3 (CORUM) [PMID 12777385]; LUC7L2 (CORUM) [PMID 12777385]; LYAR (CORUM) [PMID 12777385]; MOV10 (CORUM) [PMID 17507929].
RPL32 is in a complex with MYBBP1A (CORUM) [PMID 12777385]; NAP1L1 (CORUM) [PMID 12777385]; NCL (CORUM) [PMID 12777385]; NOLC1 (CORUM) [PMID 12777385]; NOP56 (CORUM) [PMID 12777385]; NOP58 (CORUM) [PMID 12777385]; NPM1 (CORUM) [PMID 12777385]; PWP1 (CORUM) [PMID 12777385]; RBM28 (CORUM) [PMID 12777385]; RNA28S5 (IntAct) [PMID 14681455, 25901680, 26684695, 30075139, 34081545, 36517592]; RNA5-8S5 (IntAct) [PMID 14681455, 25901680, 26684695, 30075139, 34081545, 36517592]; RNA5S17 (IntAct) [PMID 14681455, 25901680, 26684695, 30075139, 34081545, 36517592]; RPL10 (IntAct/CORUM) [PMID 12777385, 14681386, 14681455, 25901680, 26684695, 30075139 and 2 more]; RPL10A (IntAct/CORUM) [PMID 12777385, 14681386, 14681455, 17507929, 25901680, 26684695 and 3 more]; RPL10L (IntAct) [PMID 14681455, 25901680, 30075139]; RPL11 (IntAct/CORUM) [PMID 12777385, 14681386, 14681455, 17507929, 25901680, 26684695 and 3 more]; RPL12 (IntAct/CORUM) [PMID 12777385, 14681386, 14681455, 17507929, 25901680, 26684695 and 3 more]; RPL13 (IntAct/CORUM) [PMID 12777385, 14681386, 14681455, 17507929, 25901680, 26684695 and 3 more]; RPL13A (IntAct/CORUM) [PMID 12777385, 14681386, 14681455, 25901680, 26684695, 30075139 and 2 more]; RPL14 (IntAct/CORUM) [PMID 12777385, 14681386, 14681455, 17507929, 25901680, 26684695 and 3 more]; RPL15 (IntAct/CORUM) [PMID 12777385, 14681386, 14681455, 17507929, 25901680, 26684695 and 3 more]; RPL17 (IntAct/CORUM) [PMID 12777385, 14681386, 14681455, 25901680, 26684695, 30075139 and 2 more]; RPL18 (IntAct/CORUM) [PMID 12777385, 14681386, 14681455, 25901680, 26684695, 30075139 and 2 more]; RPL18A (IntAct/CORUM) [PMID 12777385, 14681386, 14681455, 17507929, 25901680, 26684695 and 3 more]; RPL19 (IntAct/CORUM) [PMID 12777385, 14681386, 14681455, 17507929, 25901680, 26684695 and 3 more].
RPL32 is in a complex with RPL21 (IntAct/CORUM) [PMID 12777385, 14681386, 14681455, 17507929, 25901680, 26684695 and 3 more]; RPL22 (CORUM) [PMID 12777385, 14681386]; RPL23 (IntAct/CORUM) [PMID 12777385, 14681386, 14681455, 25901680, 26684695, 30075139 and 2 more]; RPL23A (IntAct/CORUM) [PMID 12777385, 14681386, 14681455, 25901680, 26684695, 30075139 and 2 more]; RPL24 (IntAct/CORUM) [PMID 12777385, 14681386, 14681455, 25901680, 26684695, 30075139 and 2 more]; RPL26 (CORUM) [PMID 12777385, 14681386]; RPL27 (IntAct/CORUM) [PMID 12777385, 14681386, 14681455, 17507929, 25901680, 26684695 and 3 more]; RPL27A (IntAct/CORUM) [PMID 12777385, 14681386, 14681455, 25901680, 26684695, 30075139 and 2 more]; RPL28 (IntAct/CORUM) [PMID 12777385, 14681386, 14681455, 17507929, 25901680, 26684695 and 3 more]; RPL29 (IntAct/CORUM) [PMID 12777385, 14681386, 14681455, 25901680, 26684695, 30075139 and 2 more]; RPL3 (IntAct/CORUM) [PMID 12777385, 14681386, 14681455, 25901680, 30075139]; RPL30 (IntAct/CORUM) [PMID 12777385, 14681386, 14681455, 17507929, 25901680, 26684695 and 3 more]; RPL31 (IntAct/CORUM) [PMID 12777385, 14681386, 14681455, 25901680, 26684695, 30075139 and 2 more]; RPL34 (IntAct/CORUM) [PMID 14681386, 14681455, 17507929, 25901680, 26684695, 30075139 and 2 more]; RPL35 (IntAct/CORUM) [PMID 12777385, 14681386, 14681455, 25901680, 26684695, 30075139 and 2 more]; RPL35A (IntAct/CORUM) [PMID 12777385, 14681386, 14681455, 17507929, 25901680, 26684695 and 3 more]; RPL36 (IntAct/CORUM) [PMID 12777385, 14681386, 14681455, 17507929, 25901680, 26684695 and 3 more]; RPL36A (IntAct/CORUM) [PMID 12777385, 14681386, 14681455, 25901680, 26684695, 30075139 and 2 more]; RPL37 (IntAct/CORUM) [PMID 14681386, 14681455, 25901680, 26684695, 30075139, 34081545 and 1 more]; RPL37A (IntAct/CORUM) [PMID 12777385, 14681386, 14681455, 17507929, 25901680, 26684695 and 3 more]; RPL38 (IntAct/CORUM) [PMID 14681386, 14681455, 25901680, 26684695, 30075139, 34081545 and 1 more]; RPL39 (IntAct/CORUM) [PMID 12777385, 14681386, 14681455, 25901680, 26684695, 30075139 and 2 more]; RPL39L (IntAct) [PMID 14681455, 25901680, 30075139]; RPL3L (IntAct) [PMID 14681455, 25901680, 26684695, 30075139, 34081545, 36517592]; RPL4 (IntAct/CORUM) [PMID 12777385, 14681386, 14681455, 25901680, 26684695, 30075139 and 2 more].
RPL32 is in a complex with RPL41 (IntAct/CORUM) [PMID 14681386, 14681455, 25901680, 26684695, 30075139, 34081545 and 1 more]; RPL5 (IntAct/CORUM) [PMID 12777385, 14681386, 14681455, 25901680, 26684695, 30075139 and 2 more]; RPL6 (IntAct/CORUM) [PMID 12777385, 14681386, 14681455, 25901680, 26684695, 30075139 and 2 more]; RPL7 (IntAct/CORUM) [PMID 12777385, 14681386, 14681455, 17507929, 25901680, 26684695 and 3 more]; RPL7A (IntAct/CORUM) [PMID 12777385, 14681386, 14681455, 17507929, 25901680, 26684695 and 3 more]; RPL8 (IntAct/CORUM) [PMID 12777385, 14681386, 14681455, 25901680, 26684695, 30075139 and 2 more]; RPL9 (IntAct/CORUM) [PMID 12777385, 14681386, 14681455, 25901680, 26684695, 30075139 and 2 more]; RPL9P7 (IntAct/CORUM) [PMID 12777385, 14681386, 14681455, 25901680, 26684695, 30075139 and 2 more]; RPL9P8 (IntAct/CORUM) [PMID 12777385, 14681386, 14681455, 25901680, 26684695, 30075139 and 2 more]; RPLP0 (IntAct/CORUM) [PMID 12777385, 14681386, 14681455, 25901680, 26684695, 30075139 and 2 more]; RPLP1 (IntAct/CORUM) [PMID 12777385, 14681386, 14681455, 17507929, 25901680, 26684695 and 3 more]; RPLP2 (IntAct/CORUM) [PMID 12777385, 14681386, 14681455, 17507929, 25901680, 26684695 and 3 more]; RPS10 (CORUM) [PMID 14681386]; RPS11 (CORUM) [PMID 12777385, 14681386]; RPS12 (CORUM) [PMID 12777385, 14681386]; RPS13 (CORUM) [PMID 12777385, 14681386]; RPS14 (CORUM) [PMID 12777385, 14681386]; RPS15 (CORUM) [PMID 12777385, 14681386]; RPS15A (CORUM) [PMID 12777385, 14681386]; RPS16 (CORUM) [PMID 12777385, 14681386]; RPS17 (CORUM) [PMID 12777385, 14681386]; RPS18 (CORUM) [PMID 12777385, 14681386]; RPS19 (CORUM) [PMID 14681386]; RPS2 (CORUM) [PMID 12777385, 14681386]; RPS20 (CORUM) [PMID 14681386].
RPL32 is in a complex with RPS21 (CORUM) [PMID 14681386]; RPS23 (CORUM) [PMID 12777385, 14681386]; RPS24 (CORUM) [PMID 12777385, 14681386]; RPS25 (CORUM) [PMID 14681386]; RPS26 (CORUM) [PMID 14681386]; RPS27 (CORUM) [PMID 14681386]; RPS27A (CORUM) [PMID 14681386]; RPS28 (CORUM) [PMID 14681386]; RPS29 (CORUM) [PMID 12777385, 14681386]; RPS3 (CORUM) [PMID 14681386]; RPS3A (CORUM) [PMID 12777385, 14681386]; RPS4X (CORUM) [PMID 14681386]; RPS4Y1 (CORUM) [PMID 14681386]; RPS5 (CORUM) [PMID 14681386]; RPS6 (CORUM) [PMID 12777385, 14681386]; RPS7 (CORUM) [PMID 12777385, 14681386]; RPS8 (CORUM) [PMID 12777385, 14681386]; RPS9 (CORUM) [PMID 12777385, 14681386]; RPSA (CORUM) [PMID 14681386]; RSL1D1 (CORUM) [PMID 12777385]; RSL24D1 (CORUM) [PMID 17507929]; SCYL2 (CORUM) [PMID 12777385]; SLC25A5 (CORUM) [PMID 12777385]; SNU13 (CORUM) [PMID 12777385]; SRP14 (CORUM) [PMID 12777385].
RPL32 is in a complex with SRPK1 (CORUM) [PMID 12777385]; TCOF1 (CORUM) [PMID 12777385]; TOP1 (CORUM) [PMID 12777385]; TUBA1A (CORUM) [PMID 12777385]; TUBB1 (CORUM) [PMID 12777385]; TUFM (CORUM) [PMID 12777385]; U2AF1 (CORUM) [PMID 12777385]; U2AF2 (CORUM) [PMID 12777385]; UBA52 (IntAct/CORUM) [PMID 14681386, 14681455, 25901680, 26684695, 30075139, 34081545 and 1 more]; YBX1 (CORUM) [PMID 12777385].